Gene list: KLF8 human tf ARCHS4 coexpression
Species: Homo sapiens
Database: Enrichr library ARCHS4 TFs Coexp
Set type: genes whose expression correlates most with the named gene across public RNA-seq samples
Resource: http://amp.pharm.mssm.edu/archs4

Genes (299):
TPTE2P2, DNAJC10, RP11-308D16.2, TRAPPC3L, TCEANC2, CMSS1, ZNF793, RASEF, ORC4, OR11A1, TOGARAM2, PATE4, C4BPB, TEX9, KIAA1328, ASTN2, HCAR1, CLLU1, SMAD2, METTL21A, CYSLTR1, AC008072.1, CYB5R5, AGO3, WFDC1,
TRIM4, CLN5, CYB5R4, C2orf92, ZNF37A, GALR1, ZNF788P, CNKSR3, ZNF26, FBXO15, EFCAB12, PUS7L, ZC3H11D, EFHC1, C12orf76, KIAA2012, FBXL2, TEX35, SPINK9, RP5-1063M23.3, PRDM7, FAM241A, RP11-551L14.4, ASB3, TMEM182,
ALG11, CCDC148, FAM228B, DPY19L2P2, INO80C, ACKR2, ZBTB8B, XAF1, TTC7B, FTO, CYP46A1, ZNF471, ZNF480, GYG2P1, TMEM192, TMEM213, CAPS2, RP11-47I22.4, IQCF3, SHC4, UTS2B, FGGY, MGAT4C, OLA1P3, RP11-478B9.2,
ZNF562, TMC3, RP11-74M13.4, STK33, ARL17A, ZNF780A, ADAMTSL3, MORC4, ZNF665, XRCC2, DNM1P51, ZNF280D, XKR9, RP11-484L7.2, AL023806.1, RPAP2, ZNF506, AP002962.1, HYKK, SRD5A1, ANKRD20A3P, LHFPL5, OPRM1, SLC9A4, RP11-574M7.1,
KCNB1, CTC-281F24.3, TCAF2, CECR7, RPS4XP5, FCRL5, LRTOMT, TCTN1, HLA-L, ZSCAN30, MYORG, DMAC2L, NPAP1, CA5B, C4orf36, SLC27A5, CCDC122, PEAK1, NXNL2, GLB1L3, AKR1B15, LINC02898, ASB4, KIF6, BET1,
HLA-DQA1, ODF2L, PARP15, IGFL4, ATXN3, CCDC150, KPNA5, SUCLG2P4, HTN3, OPHN1, GLIPR1L2, ZNF667, FAM47E, RP11-453N18.1, SZT2, LDHAL6CP, CTD-2311M21.2, CDKL5, BMS1P17, TPH2, RP11-749H20.3, MIPOL1, CFLAR, ANKRD20A19P, PDE4C,
EPB41L4A, RP11-455G16.1, CSTPP1, ZNF470, B4GALNT2, CA5A, KYNU, CTD-2554C21.2, TFPI, BLOC1S6, SLFN12L, ALPK1, LECT2, MTRFR, ZNF670-ZNF695, CHST12, EFCAB3, CFAP92, SPTLC3, DDHD1, RPSAP41, BCLAF3, RP11-386I23.1, RPS6KA5, CEACAM19,
RP11-153M7.3, SLC35E3, ATP10B, GNRHR2, FRK, SULT1B1, CNTNAP3B, L2HGDH, RP11-10O17.1, TMC2, SSTR2, LCLAT1, FAM221A, SPATA6L, POU5F2, PCDHA4, HSD17B2, AP4S1, MYLK3, SLC14A2, AC024560.3, NEDD4, PPP5D1P, ANKRD36BP2, RP11-402K9.1,
KCNJ5, WHAMMP3, HTN1, CCDC144A, ERVW-1, KCNV1, GOLGA2P11, KCNC4, INTU, PGBD2, ROCK1P1, SEPTIN14, RP11-646I6.3, PRDM5, KCNE4, TMEM212, TLCD2, ADAMTS4, FSIP2, PKD1L2, FOXD4L5, APOL4, ATP9B, CCDC30, AC156455.2,
RP11-307A17.2, CRYBB2P1, UNC80, ADAM32, TBX19, TIGD1, SHISA9, LYPD5, CCDC144BP, GADL1, ACOT11, ABCA9, RP11-9J18.1, C2CD3, TTC34, ZDHHC15, NPFFR1, FNTA, RP11-536C10.3, C2orf81, ANKEF1, C12orf60, DYNAP, ZNF891, GRAMD4P3,
GSTO2, KIR3DX1, NOPCHAP1, HTRA4, SULT1C5P, PCSK5, GPR137C, ZNF333, RDH16, HNRNPA1P54, ZNF519, SFT2D2, PPIAL4G, RP11-124L9.2, STARD9, SERBP1P3, REXO1L1P, CCDC90B, RP11-526A4.1, ZNF445, HELB, TPTEP1, ZNF37BP, ANKLE1, MCF2L2,
MPV17L, DELEC1, ARHGAP28, FOXL2NB, SLC22A25, BEND6, FGF13, WTIP, ZKSCAN3, POTEC, ASPA, EFCAB5, EPPIN, TSLIG3C, KCNK6, GOLGA2P5, ABCC9, EFCAB6, WDPCP, CFAP69, RP1-274L7.4, RP5-1000K24.2, KLRD1, CCDC125
